Gene list: CD4-positive, Alpha-Beta Intraepithelial T cell - Large Intestine
Species: Homo sapiens
Database: Enrichr library HuBMAP ASCTplusB augmented 2022
Set type: marker genes of a cell type
Resource: https://hubmapconsortium.github.io/ccf-asct-reporter/

Genes (105):
RP11-28P17.3, RP11-272G22.3, RP11-284H12.1, RP11-281J9.1, RP11-274B21.4, RP11-288E14.2, RP11-274J15.2, RP11-290L7.3, RP11-273P3.1, CD3W, RP11-294C11.1, RP11-293A21.2, RP11-284B18.3, RP11-281O15.2, RP11-270C12.3, RP11-292K15.2, RP11-294C11.3, RP11-270M14.1, RP11-272G22.1, RP11-285A15.1, RP11-271K11.1, RP11-274B21.12, RP11-274B21.3, RP11-288C17.1, RP11-281B1.2,
RP11-272G22.2, RP11-274B21.1, CD3D, RP11-292I17.1, RP11-294C11.11, RP11-290I21.2, RP11-286H14.4, RP11-272L13.2, RP11-291L19.1, RP11-271K11.5, RP11-274E7.1, RP11-289E15.1, RP11-290D2.5, RP11-290H9.2, RP11-291H24.1, RP11-274B21.13, RP11-293B7.1, RP11-294C11.10, RP11-274E6.1, RP11-281O15.5, RP11-274E7.2, CD5, RP11-28B23.1, RP11-281H11.2, RP11-293I14.2,
RP11-292B8.2, RP11-288G3.3, RP11-288G3.4, RP11-293K19.1, RP11-286N22.8, RP11-290L1.7, RP11-287D1.3, RP11-288K12.1, RP11-285M22.2, RP11-293G6__B.8, RP11-293B20.2, RP11-272J7.6, RP11-274B21.5, RP11-274B18.3, RP11-290L7.5, RP11-288H12.3, RP11-293D9.2, RP11-282M16.1, RP11-272P10.3, RP11-287F9.1, RP11-289A15.1, RP11-289I10.2, RP11-281O15.7, RP11-286H14.1, RP11-287J9.1,
RP11-286B5.1, RP11-286H14.2, RP11-291O7.1, RP11-289I10.3, RP11-271C24.3, RP11-283C24.2, RP11-270B14.1, RP11-272L13.4, RP11-284L19.1, RP11-291L22.9, RP11-270L13.1, RP11-28O3.1, RP11-290L1.4, CD7, RP11-288D15.1, RP11-289K10.1, RP11-274B21.2, RP11-271K11.6, RP11-288C17.3, RP11-291C6.1, RP11-282M24.1, RP11-293F5.8, RP11-290P14.2, RP11-272M24.2, RP11-292K15.1,
RP11-270F18.2, CD4, RP11-290L1.6, RP11-290O12.1, RP11-281P11.1
